Organism: Homo sapiens
Source: Harmonizome dataset Pathway Commons Protein-Protein Interactions
Set type: interacting protein
Association: protein-protein associations from low-throughput or high-throughput protein-protein interaction data
Measurement: association by data aggregation

Genes (310):
ACTC1, EXOSC1, MIDEAS, SEC11C, DIP2B, DNAJB12, FZR1, FOXC2, ZFHX3, CDV3, ZNF106, NRDC, CEP170, RAG1, RFX7, SQOR, SH3RF1, TAF2, SPATA31H1, CPSF2, FERMT3, PFDN2, DENND6B, DDX24, ARID5B,
ANLN, DDX47, FZD10, RBFA, RPRD2, ADNP, RBM39, IL1B, BRWD1, PHF20, PHF6, OPHN1, XKRX, NPC1L1, LGALS7B, RAB11FIP5, MAX, MYC, PSMC1, ZBTB40, INSM1, XYLT1, SHANK2, GEMIN5, AHNAK,
TRRAP, CCM2L, FOSL2, POP4, USP48, DUSP15, FAF2, DNAH8, ADAMTS20, PREX2, PITX2, RPS21, IGF2BP2, FANCM, RPS2, H2AC4, GABRR1, EHHADH, PRR11, PDS5B, CACNA1G, GSK3B, AGPAT1, KIF12, BICRA,
ABRA, ZBTB18, ZC3H7B, NOMO2, TRPM1, SLC25A10, ARG1, NAIP, PDLIM4, LCN12, QPCTL, KLF10, TEX2, ELFN1, GFPT1, CTR9, CROCC, CFL1, DYNLRB1, EP400, CYBA, DPM1, SMTN, KIAA0319, NCOR1,
KARS1, PPIP5K2, MATN4, FRMD6, SNRPD2, KCNG3, AP4B1, MYO18A, MYO1D, TUBA4A, LRP1B, PLEKHH1, HOXA10, ZNF703, POLG, TPP1, FASTKD1, AJAP1, TNR, SETX, AGK, RUNX2, RPS16, MAGEB10, TMEM131L,
UQCRFS1, CALCOCO2, HSD17B4, HOXB5, RBM10, RPL26L1, EPC1, KANK2, UBA1, RRM1, CALD1, ATM, MFHAS1, ZNF541, CKAP4, LUZP1, PRKAR1B, PLOD2, AIFM2, HADHB, NPTX2, TUBB6, SIPA1L3, MAGI1, CDC26,
ARID4B, PSMD2, SNRPF, RIMS2, FLNA, H3-3A, CAVIN3, H2AZ1, SDF4, WDFY3, MAP7D1, HSPB1, SUCLG2, YAF2, MAP3K5, CEP55, DENND3, PGD, SMARCA5, TBL2, TDG, LIMS1, PRG4, SHE, SUCLG1,
RALGAPA1, MUC3A, ZZEF1, SACS, RUNX1, PKM, MRPL14, SMYD4, ACACA, GPR158, SYNE1, PPP2R3B, ATP6V1D, CDC42EP1, WIPF1, ARFGAP1, DYNC1LI1, TRAP1, IMMT, KIF20B, CLEC11A, AHNAK2, FN1, SDHA, USP10,
MRTFA, MAP1A, RAD50, CNOT4, TMPRSS11A, MAP3K1, DHX58, PML, TPH1, BAHCC1, ALPK3, DDX51, MED12L, KALRN, TNPO1, MTRF1, POLR3A, ATP5PO, HCFC2, USP36, UBTF, LOX, HIRA, LBX2, ZNF586,
CFAP91, MAP3K7, NPR1, H2BC14, HK1, CBFB, PCBP2, ST6GALNAC6, PPA2, SMC6, HNRNPC, DIRAS2, MCM4, OBSCN, OTUD4, TNFRSF18, LGALS1, GTF3C4, CSF1, CSMD2, PSMA3, ABCA9, UBA52, PLA2G4A, SNX19,
RRP1B, CNTN5, PTBP1, NFIL3, TENM2, DACT1, RBFOX2, MRGBP, ABCA1, MUC5AC, BPTF, SERPINH1, BUB1, MCF2L2, TRABD2A, ATP5F1C, ACACB, TNS2, ETV3, SGO2, BRD10, TXN, NAV3, KMT2A, MIB1,
CYP2U1, PADI2, CTBP1, ERBIN, C4A, ITGAL, RPP30, ETV6, FAM117B, JUN, PRRC2A, NUP98, FRMPD4, ERP44, NCOR2, MAST4, TRAK1, RPS27L, H1-1, ZC3H18, SBNO2, CNOT11, TUFM, ABCB1, CLSTN1,
PDHA2, CHAF1B, SAMD9L, TUBB3, PALD1, MCTP2, CENPV, IL16, ZNF740, CDK5RAP2

Set: ZNF354B
zinc finger protein 354B.  (NCBI Entrez Gene Database, 117608)
Link: http://www.ncbi.nlm.nih.gov/gene/117608
